Organism: Canis lupus familiaris
Source: Gene Ontology annotations
Aspect: biological process
Evidence codes: IBA biological aspect of ancestor; IEA electronic annotation

Genes annotated directly (1):
- GBA3 (glucosylceramidase beta 3): involved in, IBA; IEA

Further genes annotated to more specific terms (3):
GALC GBA1 GBA2

GO term: glycosylceramide catabolic process
The chemical reactions and pathways resulting in the breakdown of glycosylceramides, any compound formed by the replacement of the glycosidic hydroxyl group of a cyclic form of a monosaccharide (or derivative) by a ceramide group.
Identifier: GO:0046477
Synonyms: glycosylceramide breakdown; glycosylceramide catabolism; glycosylceramide degradation
Parent terms: is a glycosylceramide metabolic process; is a glycosphingolipid catabolic process; is a ceramide catabolic process
Child terms with annotated genes: glucosylceramide catabolic process (2); galactosylceramide catabolic process (1)
